PD232021
Homo sapiens, Probes & Drugs

Targets (6):
- ALDH1A1 (aldehyde dehydrogenase 1 family member A1): biochemical pActivity 4.4
- PTPN5 (protein tyrosine phosphatase non-receptor type 5): biochemical pActivity 5.06
- FFP: biochemical pActivity 4.35
- RORC (RAR related orphan receptor C): biochemical pActivity 4.85
- DUSP3 (dual specificity phosphatase 3): biochemical pActivity 6.25
- PTPN11 (protein tyrosine phosphatase non-receptor type 11): biochemical pActivity 5.64
